Transcription factor: ZNF721 (zinc finger protein 721)
Species: Homo sapiens
Database: ChEA3, GTEx co-expression library
Content: the 300 genes whose expression follows the factor's most closely across GTEx samples

Co-expressed genes (300):
RUFY2 ZNF529 GPR137C CLVS2 ADAM22 PWAR6 ZNF30 CLASP2 CNKSR2 TRIM9 MATR3 DNM3 OIP5-AS1 SRGAP3 RPAP2 SH3GL2 CACNB4 PAK5 GRIA4 PCLO MAPK8 GRIK2 ELAVL3 ZNF510 ZBTB41
KCND2 BEND6 SS18L1 OPCML STXBP5L SCN2A CCSAP CDH10 ATP6V1G2 GPR158 SNAP91 FBXO44 UNC80 PSD3 SMIM13 ADD2 PURG SLC35F3 KCTD6 GABRB2 MTMR7 SLC12A5 KCNA1 STXBP1 KCTD8
CALN1 SPTBN4 ICA1L DIRAS2 ARHGAP21 FAM131B CA10 LZTS3 RASGRF1 PARP2 MICU3 ATP2B2 AMER3 CACNA1B PPM1H PAX6 MAPK8IP3 GDAP1 KCNJ9 TRAPPC6B HTR5A SNAP25 CAMK4 ZNF461 BSN
NDST3 RIT2 SYT4 UBAP1L NMNAT2 C2CD5 SRRM4 CACNG2 RIPPLY2 GRIPAP1 KLC1 PRRT2 HACE1 CDH18 SYNGR1 GRM1 ANK2 B4GALNT1 PCNX2 ARK2C TMEM178A TOGARAM1 CLVS1 SYT9 MEGF11
ENO2 ADGRB3 STX1B NRXN2 PTPRD GALNT13 ANK3 RIMS1 MYT1 ZNF382 RNF144A STOX2 BTBD3 TARBP1 HTR5A-AS1 FRRS1L LINC02693 POLR3F TRIM46 MAGEE2 POU6F1 MAPK9 TUBB4A PPP1R3E IQSEC3
ACTL6B ZNF540 TMEM161B-DT PCDHA1 KIF3A ARFGEF3 FSTL5 SV2B JAKMIP2 LINC00641 CRTC1 VSX1 MAPT PSIP1 PVALEF SPTAN1 SCRN1 GPRASP3 RNF112 BTBD8 KCNC1 SLC8A2 LHFPL4 TMEM151B KPNA5
MYO5A CAMK2B TBC1D24 CADM3 LUC7L3 PDZD7 KIAA0513 TRPM3 GPHN PTPRR CALM1 SNAP25-AS1 RHBDL1 NTM PCDHA5 PPIP5K1 RGS7 VPS53 AP3B2 SRRM3 CDH22 CHN2 APBA2 SCN2B TFAP2E
APBB1 C20orf203 ABCG4 IGSF21 AAK1 HECTD4 ZC3H8 CELF4 ZNF549 C14orf132 RTN1 KCNQ2 RALYL DISP2 KCNA2 KRT222 PHYHIP ZNF195 RBM4B CLSTN1 ZBTB18 MAPK8IP2 DGCR5 RAB26 GDI1
ZNF285 IGLON5 ORC4 NEUROD2 FGF17 ATP2B3 DGKE ALS2 SCAMP5 VN1R1 KCNT1 GABRD ZFP30 DNM1 SCN8A NPTX1 CAPRIN2 GABRA1 GOLGA7B BEGAIN NOVA1 CNTN1 ADCY1 KIF5C TMEM145
CORO2B PRRT1 TTBK1 PHEX-AS1 GALNT9 ANGEL2 KIAA0087 TRIM67 MCF2L NAP1L2 MYT1L ZIC3 TMEM132E CPLX2 GPR162 ANKRD13B TNKS PCDHGC4 KIAA0408 RAB1B KCTD2 RGS11 DENND6B RAB39B EIF4A2
MBLAC2 ZNF248 SEZ6 KLC2 YPEL4 ZDHHC17 GPM6A SYT3 ZIC5 BRSK2 KCNK9 SAMD14 PPFIA4 ADAM11 TIAM1 FUT9 MAST1 GDPD1 FAM234B CDK5R1 CELSR3 LRRTM2 UNC79 CNTNAP1 SLC6A7
WDR17 ZNF302 GRIA2 SV2A PCDHA8 DOCK3 STMN2 SLC35F4 PABPC1L2A TAS2R4 NAPEPLD SMG1P7 NRXN3 RAB3IP TDRKH-AS1 UPF3B MMP24 NAPB AGK PRKCZ SALL2 MADD GPALPP1 MAP6D1 FAM169A
